# JL-18

Organism: Homo sapiens
Source: Probes & Drugs

Targets (19):
- ADRA1A (adrenoceptor alpha 1A): biochemical pActivity 6.97
- ADRA1B (adrenoceptor alpha 1B): biochemical pActivity 6.97
- ADRA1D (adrenoceptor alpha 1D): biochemical pActivity 6.97
- BLM (BLM RecQ like helicase): biochemical pActivity 5.0
- CHRM1 (cholinergic receptor muscarinic 1): biochemical pActivity 7.32
- CHRM2 (cholinergic receptor muscarinic 2): biochemical pActivity 7.32
- CHRM3 (cholinergic receptor muscarinic 3): biochemical pActivity 7.32
- CHRM4 (cholinergic receptor muscarinic 4): biochemical pActivity 7.32
- CHRM5 (cholinergic receptor muscarinic 5): biochemical pActivity 7.32
- DRD1 (dopamine receptor D1): biochemical pActivity 6.4; cellular pActivity 6.4
- DRD2 (dopamine receptor D2): biochemical pActivity 6.28; cellular pActivity 5.23
- DRD4 (dopamine receptor D4): cellular pActivity 7.44
- HTR2A (5-hydroxytryptamine receptor 2A): biochemical pActivity 7.43
- HTR2B (5-hydroxytryptamine receptor 2B): biochemical pActivity 7.03; cellular pActivity 7.03
- HTR2C (5-hydroxytryptamine receptor 2C): biochemical pActivity 7.03; cellular pActivity 7.03
- NFKB1 (nuclear factor kappa B subunit 1): biochemical pActivity 4.95
- NFO: biochemical pActivity 4.85
- NPSR1 (neuropeptide S receptor 1): biochemical pActivity 4.9
- PTPN11 (protein tyrosine phosphatase non-receptor type 11): biochemical pActivity 4.45
